GO term: postsynaptic intermediate filament cytoskeleton organization
Species: Homo sapiens
Database: Gene Ontology annotations
Description: A process that is carried out at the cellular level which results in the assembly, arrangement of constituent parts, or disassembly of cytoskeletal structures comprised of intermediate filament and their associated proteins in the postsynaptic cytoskeleton.
Identifier: GO:0099185
Parent terms: is a intermediate filament cytoskeleton organization; is a postsynaptic cytoskeleton organization
Aspect: biological process
Evidence codes: IEA electronic annotation

Genes annotated directly (3):
- INA (internexin neuronal intermediate filament protein alpha): involved in, IEA
- NEFH (neurofilament heavy chain): involved in, IEA
- NEFL (neurofilament light chain): involved in, IEA
